GO term: thiocyanate metabolic process
Species: Rattus norvegicus
Database: Gene Ontology annotations
Description: The chemical reactions and pathways involving thiocyanate, the anion of thiocyanic acid, a toxic cyanide derivative commonly formed as a by-product in the production of gas for fuel, coke, and substances for chemical industries.
Identifier: GO:0018969
Synonyms: thiocyanate metabolism; thiocyanic acid metabolic process; thiocyanic acid metabolism
Parent terms: is a sulfur compound metabolic process
Aspect: biological process
Evidence codes: IEA electronic annotation

Genes annotated directly (1):
- Lpo (lactoperoxidase): involved in, IEA
